Bacterial Deoxyuridine triphosphate nucleotidohydrolase (Bact dut)
Therapeutic Target Database, literature-reported target

Gene: Bact dut
Synonyms: Deoxyuridine triphosphate nucleotidohydrolase; Deoxyuridine 5'-triphosphate nucleotidohydrolase; DUTPase; DUTP pyrophosphatase of Escherichia coli; Bact dut
Class: Acid anhydrides hydrolase
Function: This enzyme is involved in nucleotide metabolism: it produces dUMP, the immediate precursor of thymidine nucleotides and it decreases the intracellular concentration of dUTP so that uracil cannot be incorporated into DNA.

Drugs by highest clinical status
Investigative: Deoxyuridine-5'-Triphosphate (inhibitor); 1-[(Z)-4-trityloxy-2-butenyl]uracil (inhibitor); 2'-deoxyuridine 5'-alpha,beta-imido-diphosphate (inhibitor); 1-[2-(trityloxy)ethoxymethyl]uracil (inhibitor); 1-[4-hydroxy-3-(tritylaminomethyl)butyl]uracil (inhibitor); Deoxyuridine-5'-Diphosphate (inhibitor); 1-(3-tritylaminopropyl)uracil (inhibitor); 2'-Deoxyuridine 5'-Alpha,Beta-Imido-Triphosphate (inhibitor); 2'-deoxyuridylic acid (inhibitor); Acetate Ion (inhibitor)
